# miR-21-5p/590-5p (seed AGCUUAU)

Organism: Homo sapiens
Source: TargetScanHuman 8.0
Method: default predictions from seed matches in 3' UTRs; a lower score predicts stronger repression

Members: hsa-miR-21-5p UAGCUUAUCAGACUGAUGUUGA; hsa-miR-590-5p GAGCUUAUUCAUAAAAGUGCAG

Cumulative weighted context++ score -0.4 or lower (42):
- ARHGAP24 (Rho GTPase activating protein 24)
- KBTBD7 (kelch repeat and BTB domain containing 7)
- SOX5 (SRY-box transcription factor 5)
- ZNF367 (zinc finger protein 367)
- MATN2 (matrilin 2)
- CCL1 (C-C motif chemokine ligand 1)
- OLR1 (oxidized low density lipoprotein receptor 1)
- FGF18 (fibroblast growth factor 18)
- RAB22A (RAB22A, member RAS oncogene family)
- SATB1 (SATB homeobox 1)
- ADGRG2 (adhesion G protein-coupled receptor G2)
- ARMCX1 (armadillo repeat containing X-linked 1)
- RTN4 (reticulon 4)
- KRIT1 (KRIT1 ankyrin repeat containing)
- RNFT1 (ring finger protein, transmembrane 1)
- SPRY1 (sprouty RTK signaling antagonist 1)
- DUSP8 (dual specificity phosphatase 8)
- PDCD4 (programmed cell death 4)
- UBE2D3 (ubiquitin conjugating enzyme E2 D3)
- PPP1R3B (protein phosphatase 1 regulatory subunit 3B)
- CRYBG2 (crystallin beta-gamma domain containing 2)
- PELI1 (pellino E3 ubiquitin protein ligase 1)
- NTF3 (neurotrophin 3)
- FAM13A (family with sequence similarity 13 member A)
- PHF14 (PHD finger protein 14)
- RMND5A (required for meiotic nuclear division 5 homolog A)
- MSH2 (mutS homolog 2)
- TIMP3 (TIMP metallopeptidase inhibitor 3)
- SKP2 (S-phase kinase associated protein 2)
- FASLG (Fas ligand)
- TGFBI (transforming growth factor beta induced)
- PDZD8 (PDZ domain containing 8)
- IL12A (interleukin 12A)
- SLC2A4RG (SLC2A4 regulator)
- BEST3 (bestrophin 3)
- BRWD1 (bromodomain and WD repeat domain containing 1)
- YOD1 (YOD1 deubiquitinase)
- SMAD7 (SMAD family member 7)
- LRRC57 (leucine rich repeat containing 57)
- RP2 (RP2 activator of ARL3 GTPase)
- PLEKHA1 (pleckstrin homology domain containing A1)
- RSAD2 (radical S-adenosyl methionine domain containing 2)

Score from -0.4 to -0.2 (118):
NELL2 RECK SPRY2 MSX1 RASA2 PCBP1 HRK ZSWIM6 KLHL42 LANCL1 MAPK10 NFIA SKI BCL7A NIPAL1 CHIC1 DAZL SESTD1 MRPL49 SESN1 ARHGEF12 ERG SOX2 PPP1R3A CD69
GABRB2 GRAMD2B CCL22 MARCHF5 SMARCD1 STAG2 CCR7 ZBTB8A SOCS6 KLF6 LCOR CNOT8 MBLAC2 TENT5A PITX2 PRRG4 NUDT5 EIF4EBP2 FBXO11 RBM22 ACVR1C KBTBD6 CSRNP3 KLF5 NECTIN3
RAD21 KDM7A PCBP2 NAA50 CADM2 ST3GAL6 MAP3K1 CASKIN1 PAG1 PSRC1 GLIS2 VASH2 TRAPPC8 ZFP36L2 PAN3 SRL ADNP WWP1 RP11-766F14.2 CPEB3 GLCCI1 TADA2A VTA1 S100A10 FRS2
ALX1 NPAS3 RALGPS2 ELF2 PFKM PI15 FGD4 CNTFR ZBTB47 DMRTC1B ZNF704 ASF1A GATAD2B JAG1 MAP2K3 SLC16A10 HIPK3 PURA XKR6 TMEM170A PBRM1 PCSK6 SLC8A3 PLAG1 THRB
RBPJ DCAF7 STAT3 OSR1 XKR8 SLC10A7 AP1AR TIAM1 ZCCHC3 ST6GAL1 ARMC10 PIK3R1 LEMD3 SRSF3 MIA3 LIFR GMFB NFIB

Score weaker than -0.2, or not scored (224):
RNF111 ABCD2 ACVR2A CNOT6 MXD1 SASH1 ROR1 SNX29 RHOB POM121C HNRNPU CREBL2 KLF12 PURG FOXP1 PANK3 SNTB2 KPNA4 CDK6 LMBR1 FGF7 TET1 FAM107B MTMR12 CD47
RPS6KA3 TNRC6B TBX2 NEGR1 MTHFD1 BCL2 SUZ12 DAG1 HSPA13 UNC80 RBMS3 CDC25A GNG12 PTGR3 ETNK1 RPP25 SOX6 HNRNPK ABHD10 MRPL45 AP3M1 UBR3 TNPO1 EDNRB XKR4
RASEF GXYLT1 MBNL1 TIGD2 HECTD1 CBX4 ANKRD33B BMP3 MSL1 AAK1 SPPL3 AKIRIN1 TSPAN2 SCML2 PTPN9 UBN2 ESM1 BTG2 TLK2 AP5M1 BOLL KLHL15 GTPBP1 SCRN1 TRIM33
TESK2 NBEA IL6ST HYCC2 GAB1 PIKFYVE IL6R MKX LRP6 RETSAT PRP4K GPC4 YAP1 TNS1 SPRY4 ROBO2 CRIM1 WNK3 JPH1 SPART POC1B NETO2 TENM4 DNAJC16 METAP1
DST MTAP IFFO2 RYBP TMEM260 C11orf87 RAD51L3-RFFL BNC2 VCL MEGF9 PPP3CA EGR3 TMEM132E-DT CDKN2C FHDC1 MEIS1 MAP3K8 SERP1 MAPK1 CMC1 FZD8 TNKS ACBD5 STRN MINDY2
FIRRM ADGRE5 MICAL2 MOSMO FOXP2 CREBRF BAHD1 SEMA3E TNPO3 ALX4 ANKRD46 TGFBR2 TRMT5 RSRC2 CADM1 RAB11A GID4 DNAJA2 PDZD2 GLYR1 MCAM COQ10B MBNL3 FBXO28 KCNK10
EFNA2 RELCH RDX C17orf75 SNX11 TAGAP SLC30A10 HGF DNAJB14 THBD CHD7 TRPM7 EPHA4 BMPR2 SESN3 RGS7BP EHD1 VHL SOWAHC GTPBP10 DCUN1D3 CCDC171 RPRD1A RAVER2 KAT6A
NHS ZNF207 SOX7 RASGRP1 SNX19 NIPBL FMN1 PRKCE AGO4 FCHO2 COL4A1 PDE3A STK40 KLF9 KLF3 MYCL MARCHF6 WNT2B ATXN3 RNF24 AGO2 KCNA1 PTPN14 PLD1 MCMBP
BRWD3 CCL20 BCAS3 MPRIP TGFB2 NFAT5 SEMA3A AIF1L SLMAP MICALL1 RFFL BCL11B EXTL3 FAT3 FTO HDAC9 RASA1 MEF2C PYGO1 PURB FOXG1 SAMD8 CYB5R4 PAIP2B
